Organism: Homo sapiens
Source: Harmonizome dataset GeneRIF Biological Term Annotations
Set type: biological term
Association: gene-biological term associations from literature-supported statements describing functions of genes
Measurement: association by literature curation

Genes (226):
TRIM5, POLL, DVL2, WASL, PHC3, ARHGEF15, SERPINC1, MAPT, ABL1, ACTA1, HDAC8, FGA, PIK3CG, CYLD, PLN, SERPINA3, EGFR, RAD51, CRK, HSPA5, PPIA, PYCARD, ITSN2, INPP5D, BTK,
MYH10, HSPB1, PAK1, IL18, BCL2, CD2, AGER, RAPH1, SPP1, MRTFA, PIP, FMNL2, NF2, POLK, ACTR1B, TEC, PRKCZ, EGF, WASF2, CDH13, TREML1, KIF2A, ITGA9, STIM1, RAP1A,
DOCK1, VAV1, PMEL, ERP44, YWHAZ, VEGFA, FAF2, EVL, CALD1, DNM2, TRIOBP, LOX, NFKBIB, HBB, B2M, ANXA2, FN1, HOXB3, KIF1C, POLE, C4BPA, SEPTIN9, ZYX, YWHAE, VASP,
HOXB6, RHOJ, TGM1, VIM, FGG, CKAP5, TGM2, FGB, MAPK8, GSN, ACTB, FAF1, MTSS1, VIL1, NCKAP1L, FCER1A, CAPN1, GSK3B, DBN1, RAC1, DGKD, SCN5A, S100A8, GFAP, PTPN6,
GPX4, ABI1, FNBP1, TNKS, YY1, ITGA4, GNRHR, LIMK2, PTEN, ITGB2, OCRL, NCK1, HBA2, ACTR3, CSF1, SERPINA1, SOD1, POLA1, UBE2I, ACTR2, WASHC1, NPHS1, ITGB1, CFL1, SNCA,
COBL, CADM1, LATS1, LRRK2, IL6, HOXB1, HOXB2, TLN1, MAPK3, PSTPIP1, CHPF2, GMFG, PFN1, PFN2, POLI, LIMK1, CD28, LMAN1L, GJB3, RUVBL1, SGMS2, SLN, CAPZA1, PLEKHG2, CD2AP,
CLEC1B, VCL, BIRC5, GJB4, TRPC1, HCLS1, TPPP, CCL2, BRAF, CASQ2, IAPP, DCX, PDGFRA, ARL2, PRKD1, TERT, GSTP1, PTPN20, DGKZ, CFTR, WAS, CTTN, ABCC11, TARDBP, SIRT3,
CCL4, TUBA1B, ILK, MASP2, GP1BA, SYK, PPARG, TP53, CDC42, SEPTIN3, CHMP2B, CAMK2G, CHSY3, ACTC1, MUC5AC, WASF3, FAS, APP, INF2, SDCBP, PIGR, NFKBIA, CENPF, SCN1B, TMBIM6,
MATK, MAPRE2, PARVB, EZH2, HBA1, SNCAIP, RHOA, KIF11, SCGB1A1, NCAM1, SERPINI1, CALM1, ORAI1, CXCR4, PNPT1, ANG, SYMPK, AQP9, POLB, MAPK1, BCAR1, SRC, CCL3, CXCL12, POLM,
POLR2B

Gene set: polymerization
